Organism: Gallus gallus
Source: Gene Ontology annotations
Aspect: molecular function
Evidence codes: IEA electronic annotation

Genes annotated directly (2):
- LOC101747660 (uncharacterized LOC101747660): enables, IEA
- SHMT1 (serine hydroxymethyltransferase 1): enables, IEA

GO term: hydroxytrimethyllysine aldolase activity
Catalysis of the reaction: (3S)-3-hydroxy-N(6),N(6),N(6)-trimethyl-L-lysine = 4-(trimethylamino)butanal + glycine.
Identifier: GO:0120567
Synonyms: HTMLA
Parent terms: is a aldehyde-lyase activity
